# hsa-miR-1273e

Organism: Homo sapiens
Source: Harmonizome dataset TargetScan Predicted Conserved microRNA Targets
Set type: microRNA
Association: target gene-microRNA associations predicted using conserved miRNA seed sequences
Measurement: association by computational motif search

microRNA 1273e. microRNAs (miRNAs) are short (20-24 nt) non-coding RNAs that are involved in post-transcriptional regulation of gene expression in multicellular organisms by affecting both the stability and translation of mRNAs. miRNAs are transcribed by RNA polymerase II as part of capped and polyadenylated primary transcripts (pri-miRNAs) that can be either protein-coding or non-coding. The primary transcript is cleaved by the Drosha ribonuclease III enzyme to produce an approximately 70-nt stem-loop precursor miRNA (pre-miRNA), which is further cleaved by the cytoplasmic Dicer ribonuclease to generate the mature miRNA and antisense miRNA star (miRNA*) products. The mature miRNA is incorporated into a RNA-induced silencing complex (RISC), which recognizes target mRNAs through imperfect base pairing with the miRNA and most commonly results in translational inhibition or destabilization of the target mRNA. The RefSeq represents the predicted microRNA stem-loop. [provided by RefSeq, Sep 2009] (NCBI Entrez Gene Database, 100526648)

Genes (240):
ADH1C, DR1, PAICS, PRR16, MROH9, GAB1, SYNCRIP, TPM4, EIF2S1, GRID1, ISM1, ZC3H6, DTNA, COPG2, ANKMY2, PELI1, MAPK10, GPX7, ARID4B, DDHD1, LDOC1, CPB2, SON, FBXO11, NEDD4L,
FERRY3, SOBP, MTF2, NAB2, MYBPC1, BRI3BP, EIF4E, RALBP1, GPBP1L1, HP1BP3, TMEM192, ASXL2, MBNL1, IPMK, RAB35, PIP4K2C, KMT5B, AP1G1, DKK3, RAI2, ATP6V1G1, RSBN1, RAD52, SCRN1, EEIG2,
CA7, C5orf15, BZW1, ADGRB3, CD53, RTN3, ZNF654, IFT70A, C9orf78, AMER2, CDC27, RBBP5, RAP1A, PRICKLE1, ZNF652, CBL, ALDH1L2, SMIM3, SCRT1, FBXO9, NFIB, TGFBR2, PGM2L1, CROT, CRNKL1,
RAB11FIP2, SIX4, SLC24A3, SMC1A, USP12, ZRANB2, UGGT1, DDX21, GRPEL2, GJC1, KCNJ3, ZNF292, MEGF9, MBD2, ID4, ANKRD44, EPOP, GABPA, EGR4, PIGH, WNK3, ANAPC16, PAFAH1B2, FAM53C, UBE2F,
YWHAZ, HSDL2, ARFGEF1, MED13, KIRREL3, DNAH5, EMX2, FAM222A, FAM171B, COPS2, RAPGEF5, RAPGEFL1, RBFOX3, RAPGEF6, NCOA2, ZNF554, CIAO1, INCA1, STUM, YBX3, SEPTIN10, CCNT2, RC3H1, RNF6, SUDS3,
CSRNP2, TMX1, NAALADL2, NOX4, WDR7, RTL3, MARCHF4, TMEM135, ARPP19, GRIA3, YTHDF3, MAGT1, SYN1, LRRC10B, CPSF6, SAMD4A, SOX8, ONECUT2, NEUROD1, TIMP2, SP3, WBP2NL, DCDC2, SENP7, SLC2A1,
JDP2, RIMS2, EIF4B, EPHA3, YLPM1, UBXN4, MYPN, ITGB8, ANK1, PKN2, CRIM1, TAB2, MIMS2, ESRRG, ATP6V1C2, SLC39A10, SATB1, SPECC1L, UBXN7, CD160, FRZB, LYSMD3, PHC3, LRRFIP1, IGF1R,
SHISAL1, AGFG2, DNAJC3, PSEN1, PDK3, KLF12, CTTNBP2NL, CHRNE, LINC03122, EPHA5, NR2F2, CACNA1B, SYS1, EMB, CDK5R1, METTL8, ENDOD1, SLCO3A1, LCOR, BACH2, CCNY, ANTXR2, XRRA1, USP46, DIP2A,
SYNGR1, LHFPL3, CDK6, C17orf75, ITM2C, MAP1A, GAPVD1, SLAIN2, NFIA, RORA, DNAJB1, C1orf21, LMTK2, GSPT1, PLXNA4, UBN2, COX15, KCNA6, ZYG11B, SSR1, VPS13C, SMARCA5, USP31, WNT5A, BBX,
FGD4, IKZF2, ST8SIA3, SHC3, MLH3, HCN4, NLN, GALNT10, LDLRAD4, AKT2, DGKB, TANC2, ZBTB39, CADM2, AAK1

Link: http://www.targetscan.org/cgi-bin/targetscan/vert_70/targetscan.cgi?mirg=hsa-miR-1273e
